Organism: Homo sapiens
Source: miEAA, NPInter precursor

microRNAs (1):
hsa-mir-6766

microRNA set: PDLIM5
